# SOST-related sclerosing bone dysplasia

Organism: Rattus norvegicus
Source: Rat Genome Database disease ontology annotations
Evidence codes: ISO sequence orthology; ISS sequence or structural similarity

A hyperostosis that has material basis in a mutation in the SOST gene which results in overgrowth of endosteal bone producing dense and wide bones throughout the body especially located in skull.

Genes annotated directly (3):
- Dlgap1 (DLG associated protein 1): ISO from ClinVar PMID:12954649
- Pigv (phosphatidylinositol glycan anchor biosynthesis, class V): ISO from ClinVar PMID:28492532
- Sost (sclerostin): ISS from MouseDO

Identifier: DOID:0080036
Synonyms: endosteal hyperostosis, autosomal recessive; hyperostosis corticalis generalisata; hyperphosphatasemia tarda; van Buchem disease; VBCH
Parent terms: is a autosomal recessive disease; is a hyperostosis
Child terms with annotated genes: sclerosteosis 1 (1)
